# GO0005795 golgi stack

Organism: Homo sapiens
Source: miEAA, miRWalk GO mature

microRNAs (47):
hsa-miR-516a-5p, hsa-miR-766-3p, hsa-miR-92a-3p, hsa-miR-484, hsa-miR-103a-3p, hsa-miR-769-3p, hsa-miR-197-3p, hsa-miR-215-5p, hsa-miR-1260b, hsa-miR-361-5p, hsa-miR-23b-3p, hsa-miR-100-5p, hsa-miR-7-5p, hsa-miR-125b-5p, hsa-let-7c-5p, hsa-miR-10a-5p, hsa-miR-19a-3p, hsa-miR-375-3p, hsa-miR-373-3p, hsa-miR-17-5p, hsa-miR-193b-3p, hsa-miR-26b-5p, hsa-miR-186-5p, hsa-miR-1229-3p, hsa-miR-146b-5p,
hsa-miR-1-3p, hsa-miR-30c-5p, hsa-miR-378a-3p, hsa-miR-335-5p, hsa-miR-30a-5p, hsa-miR-451a, hsa-miR-155-5p, hsa-miR-200a-3p, hsa-miR-98-5p, hsa-miR-24-3p, hsa-miR-516a-3p, hsa-miR-320a-3p, hsa-miR-1226-3p, hsa-miR-192-5p, hsa-miR-99b-3p, hsa-miR-124-3p, hsa-let-7b-5p, hsa-miR-16-5p, hsa-miR-29c-3p, hsa-miR-142-3p, hsa-miR-151a-5p, hsa-miR-877-3p
